# ssh3

Organism: Homo sapiens
Source: Harmonizome dataset GeneRIF Biological Term Annotations
Set type: biological term
Association: gene-biological term associations from literature-supported statements describing functions of genes
Measurement: association by literature curation

slingshot protein phosphatase 3. The ADF (actin-depolymerizing factor)/cofilin family (see MIM 601442) is composed of stimulus-responsive mediators of actin dynamics. ADF/cofilin proteins are inactivated by kinases such as LIM domain kinase-1 (LIMK1; MIM 601329). The SSH family appears to play a role in actin dynamics by reactivating ADF/cofilin proteins in vivo (Niwa et al., 2002 [PubMed 11832213]).[supplied by OMIM, Mar 2008] (NCBI Entrez Gene Database, 54961)

Genes (3):
SSH2, SSH1, SSH3
